# GTF2H2

Organism: Homo sapiens
Source: Enrichr library Enrichr Submissions TF-Gene Coocurrence
Set type: genes that most often occur with a transcription factor in gene lists submitted by users
Resource: http://amp.pharm.mssm.edu/Enrichr

Genes (299):
ABCE1, ACTB, ACTN1, ACTR3, ADAMTS1, ADD3, ANLN, ANXA1, ANXA3, APEX1, ARRDC3, ASNS, ATAD2, ATF3, ATP1B1, ATP2B1, AURKA, AURKB, BHLHE40, BIRC5, BRIX1, BTG1, BUB1B, C1QBP, CACYBP,
CCN1, CCN2, CCNA2, CCNB1, CCND1, CCNE2, CCT2, CCT3, CCT5, CCT6A, CD44, CDC20, CDC6, CDC7, CDCA7, CDK1, CDKN1A, CDKN3, CEBPB, CELSR1, CENPA, CENPE, CHEK2, CHORDC1, CISD2,
CITED2, CKS2, COLEC11, CSE1L, CTDSP2, CTNNB1, CTPS1, CTSC, CXCL10, CYCS, DDIT4, DDR2, DDX21, DEK, DHFR, DHX15, DKC1, DLC1, DLGAP5, DNAJA1, DNPEP, DTL, DUSP1, DUSP6, DUT,
ECT2, EEF1A1, EFNA2, EGR1, EIF1, EIF1AX, EIF2S1, EIF4A1, EIF4A2, EIF5A, ELOC, ENO1, EPRS1, ERRFI1, EZH2, FABP5, FADS1, FANCA, FEM1C, FEN1, FKBP5, FLNB, FOS, GAPDH, GDF15,
GINS1, GJA1, GLUL, GMNN, GNL3, GPI, GRN, GTPBP4, H2AZ1, HAT1, HEXB, HIF1A, HMGB1, HMGB2, HMGCS1, HMGN1, HNRNPA2B1, HNRNPC, HNRNPD, HNRNPH1, HNRNPU, HOOK1, HOOK2, HSP90AA1, HSP90AB1,
HSP90B1, HSPA5, HSPA8, HSPA9, HSPD1, HSPE1, HSPH1, IARS1, ID1, ID2, ID3, IDI1, IER3, ILF2, INSIG1, ITGA6, ITM2C, IVNS1ABP, JUN, KIF11, KLF10, KLF4, KPNA2, KPNB1, LBR,
LDHA, LGALS1, LMNB1, LRIG1, LYAR, LYPLA1, MAD2L1, MAT2A, MCM2, MCM3, MCM4, MCM5, MCM6, MCM7, MELK, MKI67, MLF2, MRPL3, MRPL41, MRPS12, MRPS7, MSH6, MSMO1, MTHFD2, MYC,
NAA50, NAMPT, NAP1L1, NCAPG, NCAPG2, NCOA3, NDUFAF4, NFKBIA, NIFK, NME1, NOP56, NOP58, NPM1, NUCLEOLIN, NUF2, ODC1, PA2G4, PABPC1, PAICS, PARP1, PBK, PCDHB16, PCNA, PDPK1, PHGDH,
PHLDA1, PIGU, PIK3R1, PKN1, PLK2, PMAIP1, POLR1B, POLR1G, POLR2D, PPA1, PPIF, PRC1, PRDX1, PRIM1, PRKCSH, PRMT1, PRMT5, PRNP, PSAT1, PSMA7, PSMD12, PSMD14, PSMG1, PTGES3, PTP4A3,
PTTG1, PXDN, RACGAP1, RAD51, RAN, RANBP1, RFC2, RFC3, RFC4, RFC5, RGS2, RHOB, RPA3, RPF2, RPL22L1, RPS24, RRM2, RRP15, RUVBL1, S100A10, SAT1, SERBP1, SET, SGK1, SGK3,
SLC20A1, SLC38A2, SLC7A11, SLC7A5, SMC2, SMC4, SNRPD1, SOAT2, SOCS2, SOX4, SPP1, SRSF1, SRSF10, SRSF2, SRSF3, SRSF7, SSB, STAT1, STIP1, SYNCRIP, TFRC, THBS1, TIPIN, TMPO, TNFRSF12A,
TOP1, TOP2A, TPX2, TRA2B, TRAF3, TUBA1A, TUBA1B, TUBB, TXNIP, UBA2, UBE2C, UBE2T, UCHL5, UHRF1, VEGFA, VIM, VRK1, VSIG2, XPO1, XRCC5, YWHAZ, ZFP36L1, ZNG1A, ZWINT
